Relations of Homo sapiens PA2G4 in MSigDB transcription factor motif sets, through Pathway Commons

PA2G4 has its expression controlled by AR; ARNT; GATA4; JUN; MAX; MYC; MYCN; PAX4; SP1; TP53; ZBTB14.